MP:0009114 decreased pancreatic beta cell mass
Mus musculus, Enrichr library MGI Mammalian Phenotype 2017

Set type: genes associated with a phenotype

Genes (22):
- Gck (glucokinase)
- INS
- Cd38 (CD38 antigen)
- Sertad1 (SERTA domain containing 1)
- Prlr (prolactin receptor)
- Myd88 (myeloid differentiation primary response gene 88)
- Bglap (bone gamma carboxyglutamate protein)
- Alx3 (aristaless-like homeobox 3)
- Ghr (growth hormone receptor)
- Sgpp2 (sphingosine-1-phosphate phosphatase 2)
- Tlr3 (toll-like receptor 3)
- Mir375 (microRNA 375)
- Col5a3 (collagen, type V, alpha 3)
- Irs2 (insulin receptor substrate 2)
- Sox9 (SRY (sex determining region Y)-box 9)
- Gdf11 (growth differentiation factor 11)
- Hprt1 (hypoxanthine phosphoribosyltransferase 1)
- Dnajc3 (DnaJ heat shock protein family (Hsp40) member C3)
- Rps6kb1 (ribosomal protein S6 kinase B1)
- Ildr2 (immunoglobulin-like domain containing receptor 2)
- Lep (leptin)
- Pdx1 (pancreatic and duodenal homeobox 1)
